# KLK1

Organism: Homo sapiens
Source: Harmonizome dataset Pathway Commons Protein-Protein Interactions
Set type: interacting protein
Association: protein-protein associations from low-throughput or high-throughput protein-protein interaction data
Measurement: association by data aggregation

kallikrein 1. Kallikreins are a subgroup of serine proteases having diverse physiological functions. Growing evidence suggests that many kallikreins are implicated in carcinogenesis and some have potential as novel cancer and other disease biomarkers. This gene is one of the fifteen kallikrein subfamily members located in a cluster on chromosome 19. This protein is functionally conserved in its capacity to release the vasoactive peptide, Lys-bradykinin, from low molecular weight kininogen. [provided by RefSeq, Jul 2008] (NCBI Entrez Gene Database, 3816)

Genes (7):
KNG1, IGF1, SERPINA4, SERPINA5, IGF2, IGFBP3, IGFALS

Link: http://www.ncbi.nlm.nih.gov/gene/3816
